ZNF708 (zinc finger protein 708)
Homo sapiens, ChEA3 tissue library, pancreas

Content: genes co-expressed with the factor in samples of this tissue

Co-expressed genes (300):
ZNF91, ZNF43, RP11-420A21.1, ZNF737, QRSL1P3, RP4-814D15.1, ZNF721, SLC9C1, ZNF208, MTCYBP14, STPG2, CYCSP23, MTND1P32, RP11-10G15.4, MSTN, RP11-117N2.2, LARP1P1, PRDM5, EFCAB10, ZNF676, RP11-62E14.2, RP11-539G18.1, HIGD1AP14, ZNF728, WDR17,
C6orf163, RPL29P33, EGFEM1P, ST13P10, ZNF141, RP11-203L2.3, CYCSP38, TRDMT1, YBX1P3, FCF1P5, BTBD10P2, RNASE8, SF3A3P1, BNIP3P25, PTTG1P1, PDXDC2P, PDE7B, ATP5PBP1, RP11-317B3.2, CTD-3018O17.6, CTB-50E14.5, UBE2CP1, RP1-319M7.2, SLC25A6P3, PIGPP3,
PIGPP2, AL356289.1, RP11-361A23.2, RP11-225N10.3, CTC-250P20.1, GPATCH11P1, RPL21P109, RPL21P43, ZNF678, RP11-58A17.2, RP1-281H8.3, ACSM6, RP5-837M10.1, ADGRE4P, RP11-58H15.3, RP11-1082L8.1, NIFKP2, CCNT2, RP11-791G16.4, ZNF735, RP11-182N22.7, CTAGE14P, CTD-2119L1.1, RP3-472M2.2, SLC25A15P2,
ENPP7P12, CTB-88F18.2, RPL23AP50, MTND2P32, RP11-47G4.1, RP11-57B24.2, ZFRP1, RP11-760D2.13, SPHAR, RP11-101E19.8, ICE1, ZNF736P6Y, RP11-32B5.2, RP11-88E18.1, RP11-10F11.2, RP11-162I7.2, RP11-665C16.1, RP11-760D2.4, RP5-1053E7.3, HNRNPA1P24, RP11-214J9.1, RP11-341D18.6, RP13-346H10.2, RP1-102G20.4, RPL23AP78,
MTND4P16, RP11-953B20.2, AC013429.4, ZNF736P5Y, ST13P16, BEND3P2, RP11-293D9.2, CTD-2116N17.1, RPL21P129, ZNF725P, RP11-30L15.4, OR10AE1P, CTD-2015H6.2, IL2, CHCHD3P3, RPL21P47, RP5-1021I20.4, NIFKP6, FAM8A3P, KLHL2P1, RP11-56H16.1, CNOT7P2, METTL15P3, CTB-1I21.2, RP4-607J2.1,
RPL7P25, CTD-2272G21.2, RPL21P75, RP11-569A2.2, RP11-813P10.2, FAM220BP, AC007318.5, CLIC1P1, RP11-557F20.2, RP11-175B9.3, ST13P15, ELK2BP, ADH5P2, HNRNPA1P66, EEF1A1P5, MAGOH2P, FKBP4P6, ZNF595, DICER1, AC010412.1, AC022405.1, RP11-204C16.4, RAP1AP, TMED11P, MAPK6P2,
RP11-629O4.1, ZNF679, RP11-432N13.2, RP11-136C24.1, TAS1R1, RP11-274J15.2, ST13P21, PRELID3BP10, VPS26AP1, RP11-81H14.3, ADH5P3, ST13P13, TTC23L, TPT1P14, SLC2A3P4, RP1-101G11.2, RP11-73M18.11, SMARCE1P2, NPM1P32, RP4-792G4.3, RP11-372K20.1, RPS4XP18, RP11-959F10.5, RPS26P3, RP3-399J4.1,
RPL23AP18, CTD-2122P11.1, RP3-509I19.1, TLK1P1, RPL21P106, ZNF92, OTULIN, CDC42P5, PDLIM1P1, ZNF479, KRASP1, RP5-933K21.2, RP3-355L5.3, AC002519.6, RP11-484L7.1, RP11-365D23.4, RP11-112N19.1, GLULP4, CDC42P2, SPATA2P1, RP11-454P7.1, RPS27AP2, SEPTIN7P1, IPO7P1, HNRNPA1P7,
RP11-430C7.2, BMS1P17, CHD9, RP11-340I6.6, RP11-19G24.1, RPL21P110, AC027612.1, CEP95, GDI2P1, RP11-177C12.4, ADAM7, GAPDHP76, POM121L14P, BTBD10P1, RAP1BP3, YWHAZP7, RPL21P66, GGTLC2, ZNF355P, RPL21P136, CTD-2571L23.9, RGPD4, HNRNPA1P57, RPL7P45, CTAGE15,
NPM1P27, RP11-423F24.3, SPATA31G1, VDAC2P1, UBN2, TOMM20P1, XXBAC-B562F10.12, RPL23AP73, RPL21P103, RP11-536C10.1, RP11-444J21.2, HERC2P10, PCDHGC5, GRAMD4P7, RP11-73B8.1, USH2A, RP11-325E14.2, RP11-11C20.1, EMILIN3, POU4F2, RP11-536C10.12, RPL21P71, THAP12P9, ADH5P4, RPL23AP52,
CCDC172, RP11-680E19.1, ST13P19, RBMXP1, NPM1P10, RPS6P22, RC3H1, RP11-69M1.3, RFX6, AC013474.4, AC006445.7, RP11-432B6.3, TUT4, HNRNPCP10, RPL23AP31, TTLL2, AC073610.5, NFYAP1, ZNF430, RPL21P126, RP11-129H15.4, RP11-255H23.2, PALM2AKAP2, RP3-509L4.3, ST13P20,
RPS26P47, RPL23AP95, HSPD1P8, KRT8P25, KRT8P28, CROCCP5, RPL35P9, NYAP2, ZNF638, RP11-9D8.1, AC002069.6, SNX27, SLC10A1, SAMD15, RPL29P22, ZNF782, RP11-355K23B.1, CHCHD3P1, ZNF626, SINHCAFP1, CTD-2244C20.1, TFAMP1, RP11-566K19.8, TNPO1P3, EEF1A1P29
